Disease: pancreatic endocrine carcinoma
Species: Danio rerio
Database: Alliance of Genome Resources disease annotations
Description: An islet cell tumor that has material basis in epithelial cells.
Identifier: DOID:1798
Synonyms: carcinoma of endocrine pancreas; islet cell carcinoma; islet cell carcinomas; Islet Cell Tumor, Malignant; malignant neoplasm of islets of Langerhans; pancreatic neuroendocrine carcinoma
Parent terms: is a pancreatic cancer; is a islet cell tumor; is a adenocarcinoma
Child terms with annotated genes: gastrinoma (6)
Evidence codes: IEA electronic annotation

Associated genes (7):
- btc (betacellulin, epidermal growth factor family member): marker via orthology, IEA based on BTC (Hsa)
- daxx (death domain associated protein): implicated via orthology, IEA based on DAXX (Hsa)
- mgmt (O-6-methylguanine-DNA methyltransferase): implicated via orthology, IEA based on MGMT (Hsa)
- pgfa (placental growth factor a): marker via orthology, IEA based on PGF (Hsa) | implicated via orthology, IEA based on PGF (Hsa)
- pgfb (placental growth factor b): implicated via orthology, IEA based on PGF (Hsa) | marker via orthology, IEA based on PGF (Hsa)
- slc2a2 (solute carrier family 2 member 2): marker via orthology, IEA based on SLC2A2 (Hsa)
- sstr1b (somatostatin receptor 1b): marker via orthology, IEA based on SSTR4 (Hsa)

Further genes annotated to more specific terms (4):
- met (MET proto-oncogene, receptor tyrosine kinase)
- men1 (multiple endocrine neoplasia I)
- igf1ra (insulin like growth factor 1a receptor)
- igf1rb (insulin like growth factor 1b receptor)
